abolished protein localization to actin cortical patch
Schizosaccharomyces pombe, PomBase single-locus phenotype annotations

A cell phenotype observed in the vegetative growth phase of the life cycle in which the localization of a protein to actin cortical patches does not occur.

Identifier: FYPO:0006116
Synonyms: abolished protein localisation to actin cortical patch; abolished protein localization to actin cortical patch during vegetative growth; abolished protein localization to actin patch; protein localization to actin cortical patch abolished
Parent terms: is a abnormal protein localization to actin cortical patch

Genes whose perturbation gives this phenotype (7):
- acp1 (F-actin-capping protein alpha subunit): acp1delta (deletion, microscopy) PMID:15743909
- acp2 (F-actin-capping protein beta subunit acp2): acp2delta (deletion, microscopy) PMID:15743909
- arp2 (ARP2/3 actin-organizing complex actin-related protein subunit Arp2): arp2-E316K (amino_acid_mutation, Knockdown, cell growth assay) PMID:10588653
- bzz1 (diacylglycerol-binding protein Bzz1): bzz1-deltaSH3deltaSH3 (partial_amino_acid_deletion, Not assayed or wild type, microscopy) PMID:21885283
- nak1 (PAK-like kinase Nak1): orb3-167 (nucleotide_mutation, Not assayed or wild type, microscopy) PMID:15731009
- pik1 (1-phosphatidylinositol 4-kinase Pik1): pik1-R838A (amino_acid_mutation, Not assayed or wild type, gel electrophoresis) PMID:21693583
- wsp1 (actin assembly factor): wsp1+ (wild_type, Knockdown, microscopy) PMID:15615784; wsp1delta (deletion, microscopy) PMID:16087707
